Set: regulation of establishment of cell polarity (GO:2000114)
Species: Danio rerio
Database: FishEnrichr library GO Biological Process GeneRIF
Set type: genes linked to the term through PubMed papers that mention both

Genes (9):
prickle1a, nkd1, wnt5a, cd164, wnt11, gpc4, yap1, cldn5a, wwtr1
